Relations of Homo sapiens ALKBH1 in curated interaction databases, through Pathway Commons

ALKBH1 interacts with DNAJB6 (BioGRID) [PMID 18163532]; HNF4A (BIND) [PMID 14988562]; MAX (BIND) [PMID 12808131]; MYC (BIND/BioGRID) [PMID 12808131, 29467282]; PSMD14 (BioGRID) [PMID 30745168]; RAB20 (BioGRID) [PMID 33961781]; TAF1 (BIND) [PMID 12808131].